Organism: Homo sapiens
Source: Harmonizome
Statements describing functions of genes distilled from biomedical publications

ACE, ANGPTL3, CILP2, TRIB1 (cilp2; cartilage intermediate layer protein 2.  (NCBI Entrez Gene Database, 148113))
BSX, NRGN (bsx)
AKT1, PIK3CA, PIK3CG, PTEN (pi3kptenakt)
CBLB, CYP2C19, EGFR (icotinib)
DRD2, DRD3, DRD4, IL6ST, PLAUR, VWF (d2d3)
GKN2, MUC2, MUC5AC, MUC6, TFF1, TFF2 (tff1gkn2)
BIRC3, IKBKG, NFKB1, PML, TNFAIP3, TNIP1 (a20mediated)
TF, TFR2 (tfr2alpha)
GSK3A, GSK3B (inhibitorbio)
CAMSAP1, MIR126 (camsap1; calmodulin regulated spectrin-associated protein 1.  (NCBI Entrez Gene Database, 157922))
CDH1, STAT5A (prognosisinvasion)
LRFN4, NCK1, RAC1, YWHAQ (lrfn4; leucine rich repeat and fibronectin type III domain containing 4.  (NCBI Entrez Gene Database, 78999))
CMTM5, SLC2A1, SMAD4 (cal27)
CD4, FOXP3, IL2RA (photophoresis)
PTP4A3, TP53 (sknas)
HBA1, HBA2, HBB, HBFQTL4 (betathal)
KLK6, SNCA (synucleinopathy; A neurodegenerative disease that is characterized by the abnormal accumulation of aggregates of alpha-synuclein protein in neurons, nerve fibres or glial cells. (Human Disease Ontology, DOID_0050890))
MDM2, MDM4, TP53 (nutlin)
MAPK14, TP53 (cyrtonema)
GSTM1, NQO1, RAD51, XRCC3 (xrcc3c241t)
MIR142, PTPN23 (ptpn23; protein tyrosine phosphatase, non-receptor type 23.  (NCBI Entrez Gene Database, 25930))
DNAJA1, DNAJA2, DNAJB1, DNAJB4 (dnajb4; DnaJ (Hsp40) homolog, subfamily B, member 4. DNAJB4 belongs to the evolutionarily conserved DNAJ/HSP40 protein family. For background information on the DNAJ family, see MIM 608375.[supplied by OMIM, Mar 2008] (NCBI Entrez Gene Database, 11080))
CCND1, MTOR, RASGRP2, TGFB1 (d1e)
BCAR1, EZR (bcar1p130cas)
MAPK14, MAPK8, TP53 (phloretin; A member of the class of dihydrochalcones that is dihydrochalcone substituted by hydroxy groups at positions 4, 2', 4' and 6'. (Chemical Entities of Biological Interest Ontology, CHEBI_17276))
MMP9, PPARA, VNN1 (vnn1)
ATF2, ATF7, MAPK11, MYC, TAF12 (atf7; activating transcription factor 7.  (NCBI Entrez Gene Database, 11016))
MIR150, MIR342 (hsamir3423p)
PLP2, RAB5C, RAC1, TPD52 (rab5c; RAB5C, member RAS oncogene family. Members of the Rab protein family are small GTPases of the Ras superfamily that are thought to ensure fidelity in the process of docking and/or fusion of vesicles with their correct acceptor compartment (Han et al., 1996 [PubMed 8646882]).[supplied by OMIM, Nov 2010] (NCBI Entrez Gene Database, 5878))
DIAPH1, DIAPH2, DIAPH3, NCKIPSD, PIK3CA, RHOA (dia2)

Collection: GeneRIF Biological Term Annotations
